Esr2 (estrogen receptor 2 (beta)) (part 3 of 3)
Mus musculus, TFLink, small- and large-scale evidence

Targets, continued:
Ptger4, Ptges, Ptges2, Ptges3l, Ptgfr, Ptgir, Ptgis, Ptgr2, Ptgr3, Ptgs1, Ptk2, Ptk2b, Ptk7, Ptma, Ptms, Ptov1, Ptp4a3, Ptpa, Ptpdc1, Ptpn1, Ptpn11, Ptpn12, Ptpn14, Ptpn18, Ptpn21,
Ptpn23, Ptpn3, Ptpn4, Ptpra, Ptprd, Ptprg, Ptprk, Ptprs, Ptpru, Ptrh2, Ptrhd1, Pts, Pttg1ip, Pum2, Pum3, Pura, Purb, Pus1, Pus10, Pus7, Pus7l, Pusl1, Pvr, Pwwp2a, Pwwp2b,
Pwwp3a, Pwwp3b, Pxdc1, Pxk, Pxmp2, Pxn, Pxylp1, Pycr2, Pycr3, Pygb, Pygl, Pygm, Pygo1, Pygo2, Pym1, Pyroxd1, Qdpr, Qng1, Qprt, Qrich1, Qsox2, Qtgal, Qtrt1, Qtrt2, R3hcc1,
R3hdm1, R3hdm2, R3hdm4, Rab10, Rab11a, Rab11fip1, Rab11fip2, Rab11fip3, Rab12, Rab13, Rab14, Rab15, Rab17, Rab18, Rab1b, Rab22a, Rab23, Rab24, Rab26, Rab27a, Rab28, Rab29, Rab2b, Rab30, Rab31,
Rab32, Rab33b, Rab34, Rab35, Rab3a, Rab3gap2, Rab3il1, Rab40b, Rab40c, Rab42, Rab43, Rab44, Rab4a, Rab4b, Rab5a, Rab5if, Rab6b, Rab7, Rab7b, Rab8a, Rabac1, Rabep2, Rabepk, Rabgap1, Rabgap1l,
Rabgef1, Rabggta, Rabggtb, Rabif, Rabl2, Rabl6, Rac1, Rac3, Rad1, Rad17, Rad21, Rad23a, Rad23b, Rad51b, Rad51c, Rad51d, Rad54b, Rad54l2, Rad9b, Radil, Rae1, Raf1, Rai1, Rai14, Rala,
Ralb, Ralbp1, Ralgapa1, Ralgapa2, Ralgds, Ralgps1, Raly, Ramac, Ramacl, Ramp1, Ramp2, Ran, Ranbp10, Ranbp2, Ranbp3, Ranbp6, Ranbp9, Rangap1, Rap1gap, Rap2a, Rap2c, Rapgef1, Rapgef2, Rapgef6, Rapgefl1,
Raph1, Rara, Rarb, Rarg, Rarres2, Rars1, Rasa3, Rasa4, Rasal2, Rasd1, Rasgef1b, Rasgrp1, Rasgrp3, Rasl11a, Rasl11b, Rasl12, Rassf1, Rassf2, Rassf3, Rassf5, Rassf9, Rb1, Rbak, Rbbp4, Rbbp5,
Rbbp6, Rbbp7, Rbbp8, Rbbp8nl, Rbck1, Rbfa, Rbfox2, Rbfox3, Rbis, Rbl1, Rbl2, Rbm10, Rbm11, Rbm12, Rbm12b1, Rbm12b2, Rbm14, Rbm15b, Rbm17, Rbm18, Rbm19, Rbm20, Rbm22, Rbm25, Rbm26,
Rbm27, Rbm33, Rbm34, Rbm38, Rbm39, Rbm41, Rbm43, Rbm45, Rbm47, Rbm4b, Rbm6, Rbm8a, Rbms1, Rbms2, Rbms3, Rbmx, Rbpj, Rbpms, Rbpms2, Rbsn, Rbx1, Rc3h1, Rcan1, Rcan3, Rcbtb1,
Rcbtb2, Rcc1, Rcc1l, Rcc2, Rccd1, Rce1, Rcl1, Rcn3, Rcor3, Rdh11, Rdh14, Rdh5, Rdm1, Rdx, Recql4, Recql5, Reep3, Reep4, Reep5, Rela, Relb, Rell2, Relt, Rem1, Repin1,
Reps1, Reps2, Rer1, Rerg, Rest, Retnlg, Retreg1, Retreg2, Retreg3, Retsat, Rev1, Rev3l, Rex1bd, Rexo1, Rexo4, Rfc1, Rfc3, Rfc4, Rfc5, Rfesd, Rffl, Rfk, Rflnb, Rfng, Rfwd3,
Rfx1, Rfx2, Rfx3, Rfx5, Rgcc, Rgl1, Rgma, Rgp1, Rgs1, Rgs16, Rgs19, Rgs2, Rgs22, Rgs3, Rgs5, Rgs6, Rgs9, Rhbdd1, Rhbdd2, Rhbdf1, Rhbdl1, Rhd, Rheb, Rhebl1, Rhob,
Rhobtb1, Rhobtb2, Rhobtb3, Rhoc, Rhod, Rhof, Rhog, Rhoj, Rhoq, Rhot1, Rhot2, Rhou, Rhpn2, Ribc2, Ric1, Ric8a, Ric8b, Rictor, Rida, Rigi, Rin1, Rin2, Rin3, Rint1, Riok2,
Riok3, Riox1, Ripk1, Ripk2, Ripk3, Ripor2, Rita1, Rlf, Rmc1, Rmdn1, Rmdn3, Rmi1, Rmnd1, Rmnd5a, Rmnd5b, Rmp64, Rnase10, Rnase11, Rnase4, Rnaseh2a, Rnaseh2b, Rnasel, Rnd1, Rnd2, Rnd3,
Rnf10, Rnf11, Rnf113a1, Rnf113a2, Rnf114, Rnf115, Rnf121, Rnf122, Rnf123, Rnf126, Rnf13, Rnf130, Rnf135, Rnf139, Rnf14, Rnf141, Rnf144a, Rnf144b, Rnf145, Rnf146, Rnf149, Rnf150, Rnf157, Rnf166, Rnf169,
Rnf185, Rnf19a, Rnf2, Rnf20, Rnf216, Rnf220, Rnf224, Rnf25, Rnf26, Rnf34, Rnf38, Rnf4, Rnf41, Rnf44, Rnf7, Rnf8, Rnft1, Rnh1, Rnmt, Rnpep, Rnps1, Ro60, Robo1, Robo2, Rock1,
Rock2, Rogdi, Romo1, Ropn1l, Ror2, Rora, Rorc, Rp9, Rpap2, Rpap3, Rpf1, Rpf2, Rpgrip1l, Rph3al, Rpia, Rpl10, Rpl11, Rpl12, Rpl13, Rpl13a, Rpl15, Rpl17, Rpl18, Rpl18a, Rpl19,
Rpl21, Rpl22, Rpl22l1, Rpl23, Rpl23a, Rpl24, Rpl26, Rpl27, Rpl27a, Rpl28, Rpl29, Rpl3, Rpl31, Rpl32, Rpl34, Rpl35, Rpl35a, Rpl36, Rpl36a, Rpl37, Rpl37a, Rpl38, Rpl39, Rpl3l, Rpl4,
Rpl41, Rpl5, Rpl6, Rpl7, Rpl7a, Rpl7l1, Rpl8, Rpl9, Rplp0, Rplp1, Rpn2, Rpp14, Rpp30, Rpp38, Rprd1a, Rprd1b, Rprd2, Rps11, Rps12, Rps13, Rps14, Rps15, Rps15a, Rps16, Rps17,
Rps19bp1, Rps2, Rps20, Rps21, Rps23, Rps24, Rps25, Rps26, Rps27, Rps27l, Rps29, Rps3, Rps3a1, Rps4x, Rps6, Rps6ka1, Rps6ka2, Rps6ka4, Rps6kb1, Rps6kc1, Rps7, Rps8, Rps9, Rpsa, Rptor,
Rpusd2, Rpusd3, Rpusd4, Rraga, Rragc, Rragd, Rras, Rrbp1, Rreb1, Rrm1, Rrm2, Rrm2b, Rrp1, Rrp12, Rrp15, Rrp1b, Rrp36, Rrp8, Rrp9, Rrs1, Rsad1, Rsad2, Rsbn1l, Rsf1, Rsl1,
Rsl1d1, Rsph1, Rsph10b, Rsph3a, Rsph3b, Rspo1, Rsrc1, Rsrp1, Rtca, Rtcb, Rtel1, Rtf1, Rtf2, Rtkn, Rtl5, Rtl6, Rtl8b, Rtn3, Rtn4, Rtn4rl1, Rtraf, Rttn, Rubcn, Rubcnl, Rufy1,
Rufy3, Rufy4, Rundc1, Runx1t1, Rusc2, Rusf1, Ruvbl1, Rwdd1, Rwdd2b, Rwdd4a, Rxfp1, Rxfp3, Rxra, Ryr3, S100a1, S100a10, S100a11, S100a13, S100a16, S100a3, S100a4, S100g, S1pr2, S1pr3, Saal1,
Sac3d1, Sack1a, Sack1d, Sack1g, Sacm1l, Sacs, Sae1, Safb, Safb2, Samd10, Samd13, Samd15, Samd4, Samd5, Samd9l, Samhd1, Samm50, Samtor, Sanbr, Sap30, Sap30bp, Sap30l, Sar1b, Saraf, Sardh,
Sars1, Sars2, Sart1, Sart3, Sass6, Sat1, Satb1, Saysd1, Sbds, Sbf1, Sbf2, Sbk1, Sbk2, Sbk3, Sbno1, Sbno2, Sbsn, Sc5d, Scaf1, Scaf11, Scaf4, Scaf8, Scai, Scamp2, Scamp3,
Scamp4, Scamp5, Scap, Scara5, Scarb1, Sccpdh, Scd1, Scd2, Scfd2, Scgb1c1, Schip1, Scin, Scly, Scmh1, Scml4, Scn1a, Scnm1, Scnn1a, Scnn1g, Scoc, Scp2, Scpep1, Scrib, Scrt1, Scube1,
Scyl2, Sdad1, Sdc1, Sdc2, Sdc4, Sdcbp, Sdccag8, Sde2, Sdhaf3, Sdhd, Sdk1, Sdk2, Sec11c, Sec13, Sec14l1, Sec14l5, Sec16a, Sec16b, Sec22b, Sec22c, Sec23ip, Sec24a, Sec24b, Sec24c, Sec24d,
Sec61a1, Sec61a2, Sec61b, Sec62, Sec63, Secisbp2, Secisbp2l, Sel1l, Selenbp1, Selenok, Selenom, Selenos, Sem1, Sema3b, Sema3c, Sema3f, Sema3g, Sema4a, Sema4b, Sema4c, Sema4d, Sema5a, Sema5b, Sema6a, Sema6b,
Sema6d, Senp1, Senp2, Senp3, Senp5, Sepsecs, Septin1, Septin2, Septin7, Septin9, Serac1, Serbp1, Serf2, Sergef, Serhl, Serinc1, Serinc3, Serinc4, Serp1, Serp2, Serpina3n, Serpinb12, Serpinb6a, Serpine1, Serpine2,
Serpinf2, Serping1, Serpinh1, Serpini1, Sertad1, Sertad2, Sertad4, Sesn1, Sesn2, Sesn3, Sestd1, Set, Setd1b, Setd3, Setd5, Setd7, Setdb2, Setmar, Setx, Sez6, Sez6l2, Sf1, Sf3a1, Sf3a2, Sf3a3,
Sf3b1, Sf3b2, Sf3b4, Sf3b6, Sfmbt1, Sfpq, Sfr1, Sfrp4, Sfswap, Sft2d1, Sft2d2, Sftpd, Sfxn2, Sfxn3, Sfxn4, Sfxn5, Sgce, Sgk1, Sgms1, Sgms2, Sgo1, Sgo2, Sgpl1, Sgpp1, Sgsm1,
Sgsm2, Sgta, Sgtb, Sh2b1, Sh2b3, Sh2d3c, Sh2d4b, Sh2d5, Sh3bgrl, Sh3bgrl3, Sh3bp1, Sh3bp4, Sh3bp5, Sh3d19, Sh3gl1, Sh3gl3, Sh3glb1, Sh3kbp1, Sh3pxd2b, Sh3rf1, Sh3tc1, Sh3tc2, Sh3yl1, Shank2, Sharpin,
Shb, Shc1, Shcbp1, Shf, Shfl, Shisa4, Shisa7, Shisa8, Shisal1, Shisal2b, Shld1, Shmt1, Shq1, Shroom3, Shroom4, Siah1a, Siah1b, Siah2, Sidt1, Sidt2, Sigmar1, Sik1, Sik2, Sik3, Sike1,
Simc1, Sin3a, Sipa1l2, Sipa1l3, Sir2l1, Siral2, Sirt1, Sirt4, Sirt6, Sirt7, Siva1, Six4, Six5, Skap2, Ski, Skic8, Skil, Skp1, Skp2, Slain2, Slbp, Slc10a3, Slc10a6, Slc11a2, Slc12a2,
Slc12a4, Slc12a6, Slc12a7, Slc12a9, Slc13a4, Slc14a1, Slc15a4, Slc16a1, Slc16a12, Slc16a14, Slc16a3, Slc17a5, Slc19a1, Slc19a2, Slc1a2, Slc1a4, Slc1a5, Slc20a1, Slc22a15, Slc22a17, Slc22a21, Slc22a3, Slc22a4, Slc24a3, Slc25a10,
Slc25a12, Slc25a13, Slc25a14, Slc25a15, Slc25a17, Slc25a22, Slc25a25, Slc25a26, Slc25a29, Slc25a3, Slc25a30, Slc25a32, Slc25a36, Slc25a38, Slc25a39, Slc25a4, Slc25a40, Slc25a44, Slc25a46, Slc25a51, Slc26a2, Slc26a6, Slc27a1, Slc27a2, Slc27a4,
Slc29a1, Slc29a2, Slc29a4, Slc2a1, Slc2a13, Slc2a3, Slc2a4, Slc2a8, Slc2a9, Slc30a1, Slc30a2, Slc30a4, Slc30a5, Slc30a7, Slc30a9, Slc31a1, Slc33a1, Slc35a1, Slc35a2, Slc35a3, Slc35a4, Slc35b1, Slc35b2, Slc35d2, Slc35e1,
Slc35e2, Slc35e3, Slc35e4, Slc35f2, Slc35g1, Slc35h1, Slc36a1, Slc37a3, Slc38a10, Slc38a11, Slc38a2, Slc38a3, Slc38a6, Slc38a7, Slc38a8, Slc39a10, Slc39a11, Slc39a13, Slc39a14, Slc39a3, Slc39a6, Slc3a2, Slc40a1, Slc41a1, Slc41a2,
Slc41a3, Slc43a1, Slc43a2, Slc44a1, Slc45a4, Slc47a1, Slc48a1, Slc49a4, Slc4a1ap, Slc4a2, Slc4a3, Slc4a4, Slc4a5, Slc4a7, Slc4a8, Slc52a3, Slc5a3, Slc5a6, Slc60a1, Slc61a1, Slc66a1, Slc66a2, Slc66a3, Slc67a1, Slc67a2,
Slc68a1, Slc68a2, Slc6a12, Slc6a17, Slc6a19, Slc6a6, Slc6a8, Slc6a9, Slc71a2, Slc72a1, Slc7a1, Slc7a10, Slc7a2, Slc7a5, Slc7a6, Slc7a6os, Slc7a8, Slc8b1, Slc9a1, Slc9a2, Slc9a5, Slc9b2, Slco1a7, Slco2a1, Slco2b1,
Slco5a1, Slf1, Slf2, Slirp, Slit3, Slitrk5, Slk, Slmap, Slpi, Sltm, Slx1b, Slx4, Slx9, Smad1, Smad3, Smad4, Smad6, Smad7, Smarca4, Smarcb1, Smarcc1, Smarcc2, Smarcd1, Smarcd2, Smarcd3,
Smc1b, Smc2, Smc3, Smc4, Smc5, Smc6, Smchd1, Smcr8, Smdt1, Smg1, Smg5, Smg6, Smg7, Smg9, Smim1, Smim11, Smim12, Smim13, Smim14, Smim19, Smim26, Smim3, Smim30, Smim33, Smim5,
Smim8, Smndc1, Smo, Smox, Smpd1, Smpd2, Smpd5, Smpdl3b, Smtn, Smu1, Smurf2, Smyd2, Smyd3, Smyd5, Snai1, Snai2, Snai3, Snap23, Snap29, Snap47, Snapc2, Snapc3, Snapc4, Snapc5, Snapin,
Snd1, Sned1, Snf8, Snhg16, Snn, Snrk, Snrnp200, Snrnp25, Snrnp27, Snrnp40, Snrpa1, Snrpb, Snrpb2, Snrpd1, Snrpd2, Snrpd3, Snrpe, Snrpf, Snrpg, Snta1, Sntb2, Snu13, Snupn, Snx1, Snx10,
Snx11, Snx12, Snx14, Snx15, Snx17, Snx18, Snx19, Snx2, Snx21, Snx24, Snx27, Snx33, Snx4, Snx5, Soat1, Socs1, Socs2, Socs3, Socs4, Socs5, Sod1, Sod2, Sod3, Son, Sorbs2,
Sorcs2, Sorl1, Sos1, Sos2, Sox12, Sox17, Sox4, Sox7, Sp1, Sp100, Sp2, Sp3, Sp4, Sp5, Spaca6, Spaca7b, Spaca9, Spag9, Sparc, Sparcl1, Spart, Spata13, Spata17, Spata18, Spata2,
Spata20, Spata33, Spata6l, Spats1, Spc24, Spcs3, Spdl1, Spdye4b, Specc1, Specc1l, Spef1, Spef2, Speg, Spg11, Spg7, Sphk1, Sphk2, Sphkap, Spindoc, Spink10, Spint2, Spmip7, Spns1, Spns2, Spns3,
Spon1, Spon2, Spop, Spout1, Spp2, Sppl2b, Sppl3, Spr, Spred1, Spred2, Spred3, Sprtn, Spry1, Spry2, Spry4, Spryd3, Spryd4, Spsb1, Spsb3, Spsb4, Sptan1, Sptb, Sptbn1, Sptbn4, Sptlc2,
Sptlc3, Spty2d1, Sqle, Sqor, Sqstm1, Sra1, Srcap, Srcin1, Srd5a1, Srd5a3, Srebf1, Srebf2, Srek1ip1, Srf, Srgap2, Srgap3, Srgn, Srl, Srp19, Srp68, Srp9, Srpra, Srprb, Srr, Srrd,
Srrm1, Srrm2, Srrm3, Srrm4, Srrt, Srsf2, Srsf3, Srsf4, Srsf6, Srsf7, Srsf9, Ss18, Ss18l1, Ss18l2, Ssb, Ssbp1, Ssbp2, Ssbp3, Ssc4d, Ssc5d, Ssh2, Ssh3, Ssmem1, Ssna1, Sspn,
Ssr1, Ssr2, Ssr3, Ssrp1, Ssu72, Ssx2ip, St13, St3gal2, St3gal4, St3gal5, St6gal1, St6galnac2, St6galnac6, St7, St7l, St8sia2, Stac2, Stag1, Stag2, Stag3, Stam2, Stambp, Stard13, Stard3, Stard3nl,
Stard4, Stard5, Stard6, Stard8, Stard9, Stat3, Stat5a, Stat5b, Stat6, Stau1, Stc1, Stc2, Steap1, Steap2, Steap3, Steap4, Stil, Stim1, Stim2, Sting1, Stk10, Stk11, Stk11ip, Stk16, Stk17b,
Stk32c, Stk35, Stk36, Stk38l, Stk39, Stk4, Stkld1, Stmn1, Stmnd1, Stn1, Stom, Stoml1, Stoml2, Ston1, Ston2, Stox2, Stpg1, Stra6, Stra6l, Strada, Strap, Strip1, Strn, Strn3, Stt3a,
Stt3b, Stum, Stx12, Stx16, Stx17, Stx18, Stx2, Stx3, Stx4a, Stx5a, Stx6, Stx7, Stxbp1, Stxbp4, Stxbp5, Styk1, Styx, Styxl1, Sub1, Sucla2, Suclg1, Suco, Suds3, Sufu, Sugct,
Sugp1, Sulf1, Sulf2, Sult1a1, Sult5a1, Sumf1, Sumf2, Sumo1, Sumo2, Sumo3, Sun1, Sun2, Suox, Supt16, Supt20, Supt3, Supt5, Supt7l, Supv3l1, Surf4, Surf6, Susd1, Susd2, Susd6, Suv39h1,
Suv39h2, Svil, Svopl, Swap70, Swi5, Swt1, Syap1, Syce2, Syde2, Syf2, Sympk, Syn3, Syncrip, Syndig1, Syne2, Syngr2, Synj1, Synj2, Synj2bp, Synm, Synpo, Synpo2, Sypl1, Sys1, Syt11,
Syt3, Syt7, Syt8, Syvn1, Szrd1, Tab2, Tab3, Tac1, Taco1, Tada1, Tada3, Taf12, Taf13, Taf1b, Taf1c, Taf1d, Taf3, Taf5, Taf5l, Taf6, Taf6l, Taf8, Taf9, Tafa5, Tagap,
Tagln, Tagln2, Taldo1, Tamalin, Tamm41, Tanc1, Tanc2, Tango6, Tank, Taok1, Taok2, Taok3, Tapt1, Tarbp1, Tarbp2, Tardbp, Tars1, Tars2, Tars3, Tas1r1, Tasor, Tatdn1, Tatdn3, Tax1bp1, Taz,
Tbata, Tbc1d1, Tbc1d10a, Tbc1d10b, Tbc1d12, Tbc1d13, Tbc1d14, Tbc1d15, Tbc1d16, Tbc1d17, Tbc1d19, Tbc1d2, Tbc1d22a, Tbc1d23, Tbc1d25, Tbc1d31, Tbc1d32, Tbc1d4, Tbc1d5, Tbc1d7, Tbc1d8, Tbc1d8b, Tbc1d9b, Tbcc, Tbccd1,
Tbcd, Tbce, Tbcel, Tbkbp1, Tbl1xr1, Tbl3, Tbp, Tbpl1, Tbrg1, Tbrg4, Tbx3, Tbx6, Tbxa2r, Tcaf2, Tcaim, Tcap, Tcea1, Tcea2, Tcea3, Tceal1, Tceanc, Tceanc2, Tcerg1, Tcf12, Tcf21,
Tcf23, Tcf24, Tcf3, Tcf4, Tcf7, Tcf7l2, Tchp, Tcirg1, Tcn2, Tcp1, Tcp11l2, Tcte2, Tctn1, Tctn3, Tdg, Tdp1, Tdp2, Tdrd3, Tdrd5, Tdrd7, Tdrkh, Tec, Tecpr1, Tecpr2, Tecr,
Tectb, Tedc1, Tef, Tefm, Telo2, Ten1, Tenm2, Tenm4, Tent2, Tent4a, Tent4b, Tent5a, Tent5b, Tent5d, Tepsin, Terf1, Terf2, Tesk1, Tesk2, Tesmin, Tet1, Tet2, Tex10, Tex14, Tex2,
Tex264, Tex9, Tfam, Tfap4, Tfb2m, Tfcp2l1, Tfdp2, Tfe3, Tfeb, Tfg, Tfip11, Tfpi, Tfpt, Tfr2, Tfrc, Tg, Tgds, Tgfa, Tgfb1i1, Tgfb2, Tgfb3, Tgfbr2, Tgfbr3, Tgfbrap1, Tgif1,
Tgif2, Tgm2, Tgoln1, Tgs1, Tha1, Thada, Thap1, Thap11, Thap12, Thap2, Thbd, Thbs1, Thbs2, Them4, Them5, Them6, Thg1l, Thoc1, Thoc2, Thoc6, Thop1, Thra, Thrap3, Thrb, Thsd1,
Thsd4, Thsd7a, Thtpa, Thumpd1, Thumpd2, Thumpd3, Thy1, Thyn1, Tial1, Tiam1, Tiam2, Ticam1, Tigd3, Tigd5, Timcc, Timeless, Timm10, Timm10b, Timm13, Timm17a, Timm17b, Timm22, Timm23, Timm44, Timm50,
Timm9, Timp2, Timp3, Tinf2, Tiparp, Tipin, Tiprl, Tirap, Tjp1, Tjp2, Tk1, Tk2, Tkt, Tlcd1, Tlcd2, Tlcd3a, Tlcd3b, Tle1, Tle3, Tle4, Tle6, Tlk1, Tlk2, Tln1, Tlr1,
Tlr12, Tlr2, Tlr4, Tm2d1, Tm2d2, Tm2d3, Tm4sf1, Tm7sf2, Tm9sf2, Tm9sf3, Tma16, Tma7, Tmbim1, Tmbim4, Tmbim6, Tmc3, Tmc6, Tmc8, Tmcc1, Tmcc2, Tmcc3, Tmco1, Tmco4, Tmed1, Tmed2,
Tmed3, Tmed4, Tmed5, Tmed7, Tmed8, Tmem100, Tmem101, Tmem106b, Tmem106c, Tmem107, Tmem108, Tmem109, Tmem11, Tmem117, Tmem119, Tmem120a, Tmem120b, Tmem123, Tmem126a, Tmem126b, Tmem131l, Tmem135, Tmem139, Tmem140, Tmem144,
Tmem147, Tmem14a, Tmem158, Tmem160, Tmem161b, Tmem164, Tmem165, Tmem167b, Tmem168, Tmem169, Tmem17, Tmem170, Tmem170b, Tmem175, Tmem176a, Tmem176b, Tmem177, Tmem178b, Tmem179b, Tmem18, Tmem183a, Tmem184c, Tmem19, Tmem191, Tmem192,
Tmem198, Tmem198b, Tmem200b, Tmem200c, Tmem203, Tmem204, Tmem208, Tmem209, Tmem210, Tmem214, Tmem218, Tmem219, Tmem220, Tmem222, Tmem223, Tmem229b, Tmem232, Tmem240, Tmem242, Tmem243, Tmem245, Tmem248, Tmem25, Tmem256, Tmem258,
Tmem259, Tmem266, Tmem267, Tmem268, Tmem270, Tmem271rt, Tmem39a, Tmem41b, Tmem42, Tmem43, Tmem45a, Tmem50a, Tmem59, Tmem62, Tmem63a, Tmem63b, Tmem65, Tmem68, Tmem69, Tmem70, Tmem79, Tmem80, Tmem82, Tmem87a, Tmem87b,
Tmem9, Tmem94, Tmem98, Tmod2, Tmod3, Tmod4, Tmprss13, Tmprss4, Tmsb10, Tmsb15b1, Tmsb15l, Tmsb4x, Tmt1a, Tmtc1, Tmtc2, Tmtc3, Tmtc4, Tmub1, Tmx1, Tmx2, Tmx3, Tmx4, Tnfaip2, Tnfaip3, Tnfaip6,
Tnfaip8, Tnfaip8l1, Tnfaip8l2, Tnfaip8l3, Tnfrsf12a, Tnfrsf14, Tnfrsf1a, Tnfrsf21, Tnfrsf9, Tnfsf12, Tnfsf13, Tnfsf13b, Tnfsf18, Tnfsfm13, Tnik, Tnip1, Tnip2, Tnk2, Tnks2, Tnni1, Tnni2, Tnnt1, Tnnt2, Tnpo1, Tnpo2,
Tnpo3, Tnrc18, Tnrc6a, Tnrc6c, Tns1, Tns2, Tns3, Tob1, Tob2, Togaram1, Togaram2, Tom1, Tom1l1, Tomm20, Tomm22, Tomm40, Tomm40l, Tomm6, Tomm7, Top1, Top1mt, Top2b, Top3b, Top6bl, Topbp1,
Topors, Tor1aip1, Tor1aip2, Tor1b, Tor2a, Tox4, Tp63, Tpbg, Tpbgl, Tpcn1, Tpd52, Tpd52l1, Tpi1, Tpm1, Tpm2, Tpm4, Tpp1, Tpp2, Tppp, Tppp3, Tpra1, Tprg1l, Tprkb, Tprn, Tpst1,
Tpst2, Tpt1, Tpx2, Tra2a, Tra2b, Trabd2b, Tradd, Traf2, Traf3, Traf3ip2, Traf5, Traf7, Trafd1, Traip, Traj2, Traj3, Tram1, Trank1, Trap1, Trappc1, Trappc10, Trappc11, Trappc14, Trappc2, Trappc3,
Trappc3l, Trappc4, Trappc8, Trappc9, Trdmt1, Trex1, Trf, Triap1, Trib1, Trib3, Tril, Trim11, Trim14, Trim16, Trim17, Trim2, Trim21, Trim24, Trim28, Trim3, Trim32, Trim36, Trim41, Trim44, Trim46,
Trim47, Trim56, Trim63, Trim65, Trim66, Trim69, Trim8, Triml1, Trio, Triobp, Trip10, Trip11, Trip12, Trip13, Trip4, Trip6, Trir, Trit1, Trmt1, Trmt10a, Trmt10b, Trmt112, Trmt13, Trmt1l, Trmt2b,
Trmt44, Trmt5, Trmt61a, Trmt9b, Trmu, Trnt1, Troap, Trp53, Trp53bp2, Trp53i11, Trp53i13, Trp53inp1, Trp53inp2, Trp53rka, Trp53rkb, Trpm4, Trpm7, Trpm8, Trps1, Trpt1, Trpv2, Trrap, Trub2, Tsacc, Tsc1,
Tsc2, Tsc22d1, Tsc22d2, Tsc22d3, Tsc22d4, Tsen15, Tsen34, Tsen54, Tsfm, Tsga10, Tshr, Tshz1, Tshz2, Tshz3, Tsku, Tsn, Tsnax, Tsnaxip1, Tspan1, Tspan14, Tspan18, Tspan3, Tspan31, Tspan32, Tspan5,
Tspan9, Tspear, Tspyl1, Tspyl2, Tspyl3, Tspyl4, Tspyl5, Tsr1, Tsr3, Tssc4, Tssk6, Tst, Ttbk2, Ttc1, Ttc12, Ttc13, Ttc17, Ttc19, Ttc21a, Ttc21b, Ttc23, Ttc3, Ttc33, Ttc38, Ttc39a,
Ttc39b, Ttc39c, Ttc39d, Ttc4, Ttc41, Ttc5, Ttc7, Ttc8, Ttc9c, Ttf2, Tti1, Tti2, Ttll1, Ttll10, Ttll11, Ttll13, Ttll4, Ttll7, Ttn, Ttpa, Ttpal, Ttyh3, Tuba1b, Tubb2a, Tubb4b,
Tubb6, Tubd1, Tubg1, Tubgcp4, Tubgcp5, Tuft1, Tulp3, Tulp4, Tusc1, Tusc2, Tut1, Tut4, Tut7, Tvp23a, Twf1, Twf2, Twsg1, Txlnb, Txlng, Txn1, Txndc15, Txndc16, Txndc17, Txndc2, Txndc9,
Txnip, Txnl1, Txnl4a, Txnl4b, Txnrd3, Tysnd1, Tyw1, Tyw2, Tyw3, Tzmp1, U2af1, U2af1l4, U2af2, U2surp, Uaca, Uap1, Uap1l1, Uba1, Uba2, Uba3, Uba5, Uba6, Uba7, Ubac1, Ubac2,
Ubald1, Ubap1, Ubap2l, Ubash3b, Ubb, Ubc, Ube2b, Ube2d2a, Ube2d3, Ube2e1, Ube2e3, Ube2f, Ube2g1, Ube2g2, Ube2h, Ube2i, Ube2j1, Ube2j2, Ube2k, Ube2l6, Ube2m, Ube2o, Ube2q1, Ube2q2, Ube2ql1,
Ube2r2, Ube2s, Ube2t, Ube2v1, Ube2w, Ube2z, Ube3a, Ube3b, Ube3c, Ube4a, Ube4b, Ubiad1, Ubl3, Ubl4a, Ubl5, Ublcp1, Ubn1, Ubn2, Ubox5, Ubqln1, Ubqln2, Ubqln4, Ubr1, Ubr2, Ubr3,
Ubr4, Ubr5, Ubr7, Ubtd1, Ubtd2, Ubxn1, Ubxn10, Ubxn11, Ubxn2b, Ubxn4, Ubxn6, Ubxn8, Uchl5, Uck1, Uckl1, Ucp2, Uevld, Ufl1, Ufm1, Ufsp2, Ugdh, Uggt1, Uggt2, Ugp2, Ugt1a1,
Ugt1a6a, Uhrf2, Uimc1, Ulk1, Ulk2, Ulk3, Ulk4, Umps, Unc119, Unc13a, Unc13b, Unc45a, Unc50, Unc5b, Unc79, Unk, Unkl, Upb1, Upf1, Upf2, Upk1a, Upp1, Upp2, Uqcc4, Uqcc5,
Uqcr11, Uqcrb, Uqcrc1, Uqcrc2, Uqcrfs1, Uqcrh, Urb1, Urb2, Uri1, Urod, Uros, Use1, Usf2, Usf3, Ush1g, Uso1, Usp1, Usp10, Usp12, Usp13, Usp14, Usp15, Usp16, Usp19, Usp2,
Usp20, Usp21, Usp22, Usp24, Usp25, Usp27x, Usp3, Usp30, Usp31, Usp35, Usp36, Usp37, Usp38, Usp4, Usp42, Usp46, Usp47, Usp5, Usp53, Usp54, Usp6nl, Usp8, Usp9x, Uspl1, Ust,
Utp11, Utp14a, Utp15, Utp23, Utp25, Utp3, Utp4, Uvrag, Uvssa, Uxs1, Uxt, Vamp1, Vamp2, Vamp4, Vangl2, Vapb, Vasn, Vat1, Vcan, Vcf1, Vcf2, Vcp, Vdac1, Vdac2, Vegfa,
Vegfd, Vezt, Vgf, Vgll4, Vhl, Vim, Vipr1, Vipr2, Virma, Vit, Vkorc1, Vkorc1l1, Vma21, Vma22, Vmac, Vmp1, Vpreb1a, Vps11, Vps13b, Vps13c, Vps13d, Vps16, Vps18, Vps25, Vps26a,
Vps26b, Vps28, Vps29, Vps33a, Vps33b, Vps35, Vps35l, Vps36, Vps37b, Vps37c, Vps37d, Vps41, Vps45, Vps4a, Vps51, Vps53, Vps54, Vps72, Vps8, Vps9d1, Vrk2, Vrk3, Vsig10, Vstm4, Vta1,
Vwa1, Vwa2, Vwa3b, Vwa5a, Vwa8, Vwc2, Wars1, Wars2, Wasf2, Washc2, Washc3, Washc4, Washc5, Wasl, Wbp1, Wbp1l, Wbp2, Wbp4, Wdfy1, Wdfy2, Wdfy3, Wdhd1, Wdpcp, Wdr11, Wdr12,
Wdr13, Wdr18, Wdr19, Wdr24, Wdr25, Wdr26, Wdr3, Wdr31, Wdr35, Wdr36, Wdr37, Wdr38, Wdr4, Wdr41, Wdr43, Wdr44, Wdr45b, Wdr47, Wdr48, Wdr5, Wdr54, Wdr5b, Wdr6, Wdr62, Wdr7,
Wdr70, Wdr73, Wdr74, Wdr75, Wdr76, Wdr77, Wdr81, Wdr82, Wdr83, Wdr83os, Wdr90, Wdr91, Wdr93, Wdr95, Wdsub1, Wee1, Wfdc15b, Wfdc2, Wfdc3, Wfdc6b, Wfdc8, Wfikkn2, Whamm, Wipf3, Wipi1,
Wipi2, Wiz, Wls, Wnk4, Wnt11, Wnt4, Wnt5a, Wnt5b, Wnt7a, Wnt7b, Wnt9a, Wrap53, Wrnip1, Wsb1, Wsb2, Wtap, Wtip, Wwc1, Wwc2, Wwox, Wwp2, Wwtr1, Xab2, Xaf1, Xbp1,
Xdh, Xiap, Xk, Xndc1, Xntrpc, Xpc, Xpnpep1, Xpnpep3, Xpo1, Xpo5, Xpo7, Xpot, Xrcc1, Xrcc3, Xrcc5, Xrcc6, Xrn1, Xrn2, Xtbd1, Xxylt1, Xylb, Xylt2, Yap1, Ybx1, Ybx3,
Ydjc, Yeats2, Yes1, Yif1a, Yif1b, Yipf1, Yipf2, Yipf5, Yipf6, Yjefn3, Yju2, Yju2b, Ykt6, Ylpm1, Ypel1, Ypel3, Ypel4, Ypel5, Yrdc, Ythdf2, Ythdf3, Ywhab, Ywhag, Ywhah, Ywhaq,
Ywhaz, Yy1, Yy2, Zbed4, Zbed6, Zbp1, Zbtb1, Zbtb10, Zbtb11, Zbtb16, Zbtb2, Zbtb20, Zbtb21, Zbtb24, Zbtb25, Zbtb26, Zbtb34, Zbtb35, Zbtb37, Zbtb38, Zbtb39, Zbtb4, Zbtb40, Zbtb41, Zbtb42,
Zbtb43, Zbtb44, Zbtb45, Zbtb47, Zbtb48, Zbtb49, Zbtb6, Zbtb7a, Zbtb7b, Zbtb7c, Zbtb8os, Zc2hc1c, Zc3h10, Zc3h11a, Zc3h12a, Zc3h12c, Zc3h12d, Zc3h13, Zc3h14, Zc3h15, Zc3h3, Zc3h4, Zc3h6, Zc3h7a, Zc3h8,
Zc3hav1, Zc3hav1l, Zc3hc1, Zc4h2, Zcchc14, Zcchc17, Zcchc2, Zcchc24, Zcchc3, Zcchc8, Zcwpw1, Zdhhc1, Zdhhc14, Zdhhc16, Zdhhc17, Zdhhc18, Zdhhc21, Zdhhc24, Zdhhc4, Zdhhc5, Zdhhc7, Zdhhc9, Zer1, Zfand1, Zfand2a,
Zfand2b, Zfand4, Zfand5, Zfas1, Zfat, Zfc3h1, Zfhx2, Zfp1006, Zfp106, Zfp109, Zfp11, Zfp111, Zfp113, Zfp114, Zfp119a, Zfp119b, Zfp12, Zfp13, Zfp141, Zfp142, Zfp143, Zfp146, Zfp148, Zfp157, Zfp182,
Zfp185, Zfp189, Zfp2, Zfp202, Zfp207, Zfp212, Zfp213, Zfp219, Zfp235, Zfp236, Zfp24, Zfp251, Zfp26, Zfp260, Zfp27, Zfp276, Zfp280b, Zfp280c, Zfp280d, Zfp281, Zfp282, Zfp286, Zfp287, Zfp292, Zfp322a,
Zfp326, Zfp329, Zfp334, Zfp346, Zfp35, Zfp354c, Zfp36, Zfp365, Zfp366, Zfp367, Zfp369, Zfp36l1, Zfp36l2, Zfp384, Zfp397, Zfp398, Zfp40, Zfp408, Zfp41, Zfp410, Zfp414, Zfp422, Zfp423, Zfp444, Zfp446,
Zfp451, Zfp454, Zfp457, Zfp46, Zfp462, Zfp467, Zfp473, Zfp503, Zfp507, Zfp512, Zfp512b, Zfp513, Zfp532, Zfp553, Zfp560, Zfp563, Zfp566, Zfp575, Zfp579, Zfp58, Zfp580, Zfp592, Zfp593, Zfp597, Zfp598,
Zfp60, Zfp605, Zfp607b, Zfp608, Zfp609, Zfp61, Zfp612, Zfp617, Zfp62, Zfp622, Zfp623, Zfp629, Zfp637, Zfp639, Zfp64, Zfp644, Zfp646, Zfp65, Zfp652, Zfp655, Zfp658, Zfp661, Zfp663, Zfp664, Zfp668,
Zfp672, Zfp677, Zfp687, Zfp688, Zfp689, Zfp69, Zfp691, Zfp692, Zfp696, Zfp7, Zfp703, Zfp704, Zfp706, Zfp707, Zfp708, Zfp712, Zfp715, Zfp729a, Zfp738, Zfp74, Zfp740, Zfp747, Zfp747l1, Zfp760, Zfp764,
Zfp764l1, Zfp770, Zfp771, Zfp777, Zfp784, Zfp786, Zfp788, Zfp790, Zfp800, Zfp81, Zfp827, Zfp830, Zfp839, Zfp84, Zfp865, Zfp866, Zfp868, Zfp871, Zfp9, Zfp933, Zfp935, Zfp94, Zfp940, Zfp942, Zfp943,
Zfp945, Zfp948, Zfp953, Zfp954, Zfp956, Zfp957, Zfp959, Zfp960, Zfp963, Zfp975, Zfp994, Zfpl1, Zfpm1, Zfpm2, Zfr2, Zfyve19, Zfyve26, Zfyve27, Zfyve9, Zgpat, Zgrf1, Zhx2, Zhx3, Zkscan1, Zkscan14,
Zkscan17, Zkscan3, Zkscan4, Zkscan5, Zkscan6, Zmat2, Zmiz1, Zmiz2, Zmpste24, Zmym1, Zmym3, Zmym4, Zmym5, Zmym6, Zmynd8, Znfx1, Zng1, Znhit1, Znhit2, Znhit3, Znhit6, Znrd2, Znrf1, Znrf3, Zpbp,
Zpbp2, Zpr1, Zranb2, Zranb3, Zrsr2-ps1, Zscan12, Zscan2, Zscan25, Zscan26, Zscan29, Zswim1, Zswim4, Zswim6, Zswim7, Zswim8, Zup1, Zwilch, Zxdc, Zyg11a, Zyx, Zzef1, Zzz3
